Organism: Homo sapiens
Source: Harmonizome dataset DisGeNET Gene-Disease Associations
Set type: disease
Association: gene-disease associations curated from genetic association studies
Measurement: genetic association by data aggregation from genome-wide association and other genetic association studies

Genes (21):
CTNNB1 CYLD DPP4 EGF EHMT1 GCG GH1 GLP1R GLP2R HSPA4 INSR LEP LEPR NOD2 ODC1 PTPN5 SLC15A1 SLC26A3 SLFN12 SPINK4 ZGLP1

Gene set: Short Bowel Syndrome
Link: https://www.disgenet.org/browser/0/1/0/C0036992
